# trehalose metabolic process

Organism: Caenorhabditis elegans
Source: Gene Ontology annotations
Aspect: biological process
Evidence codes: IEA electronic annotation

The chemical reactions and pathways involving trehalose, a disaccharide that consists of two molecules of glucose and is isomeric with sucrose.

Genes annotated directly: involved in, IEA (7):
tps-1, tps-2, tre-1, tre-2, tre-3, tre-4, tre-5

Further genes annotated to more specific terms (1):
gob-1

Identifier: GO:0005991
Synonyms: mycose metabolic process; mycose metabolism; mykose metabolic process; mykose metabolism; trehalose metabolism
Parent terms: is a disaccharide metabolic process
Child terms with annotated genes: trehalose biosynthetic process (3); trehalose catabolic process (5)
